Relations of Homo sapiens KCNJ6 in curated interaction databases, through Pathway Commons

KCNJ6 interacts with ADRB2 (IntAct/BioGRID/HPRD) [PMID 12297500, 28298427]; AIG1 (IntAct/BioGRID) [PMID 32296183]; APOD (IntAct/BioGRID) [PMID 32296183]; BCL2L2 (IntAct/BioGRID) [PMID 32296183]; BCL2L2-PABPN1 (IntAct/BioGRID) [PMID 32296183]; BET1 (IntAct/BioGRID) [PMID 32296183]; BIRC5 (BioGRID) [PMID 15218035]; C14orf180 (IntAct/BioGRID) [PMID 32296183]; C1orf43 (IntAct/BioGRID) [PMID 28514442, 33961781]; CMAS (IntAct) [PMID 35914814]; CMTM5 (IntAct/BioGRID) [PMID 32296183]; CNPY3 (IntAct/BioGRID) [PMID 32296183]; COL4A5 (IntAct/BioGRID) [PMID 32296183]; CXXC5 (IntAct) [PMID 35914814]; DLG1 (BioGRID/HPRD) [PMID 10619846]; DLG3 (IntAct/BioGRID) [PMID 10373412, 11087996]; DRD2 (BioGRID/HPRD) [PMID 12297500]; EDDM3B (IntAct/BioGRID) [PMID 32296183]; ERG28 (IntAct/BioGRID) [PMID 32296183]; FAM118B (IntAct/BioGRID) [PMID 28514442, 33961781]; FAM20B (IntAct/BioGRID) [PMID 32296183]; FIS1 (IntAct/BioGRID) [PMID 32296183]; FUNDC2 (IntAct/BioGRID) [PMID 32296183]; FXYD6 (IntAct/BioGRID) [PMID 32296183]; GABBR1 (BioGRID) [PMID 17185339].
KCNJ6 interacts with GIPC1 (IntAct) [PMID 35914814]; GNB1 (HPRD) [PMID 9108307]; GNGT2 (HPRD) [PMID 9108307]; GOLGA5 (BioGRID) [PMID 33961781]; HMOX2 (IntAct/BioGRID) [PMID 32296183]; HPF1 (IntAct/BioGRID) [PMID 28514442, 33961781]; HSDL1 (IntAct/BioGRID) [PMID 28514442]; ICMT (IntAct/BioGRID) [PMID 32296183]; ITGAM (IntAct/BioGRID) [PMID 32296183]; KCNJ3 (HPRD) [PMID 8929423, 12297500]; KCNJ5 (HPRD) [PMID 12297500]; KCNJ9 (BioGRID/HPRD) [PMID 10956667, 12297500]; LEPROTL1 (IntAct/BioGRID) [PMID 32296183]; LPAR3 (IntAct/BioGRID) [PMID 32296183]; LPCAT2 (IntAct/BioGRID) [PMID 32296183]; LRRC1 (IntAct/BioGRID) [PMID 28514442, 33961781]; MAP1S (IntAct) [PMID 35914814]; MB21D2 (IntAct/BioGRID) [PMID 28514442, 33961781]; MIP (IntAct/BioGRID) [PMID 32296183]; MYO15B (BioGRID) [PMID 32296183]; NINJ2 (IntAct/BioGRID) [PMID 32296183]; ORMDL2 (IntAct/BioGRID) [PMID 32296183]; PEX11G (IntAct/BioGRID) [PMID 32296183]; PEX16 (IntAct/BioGRID) [PMID 32296183]; PICK1 (IntAct) [PMID 35914814].
KCNJ6 interacts with PLLP (IntAct/BioGRID) [PMID 32296183]; PMP22 (IntAct/BioGRID) [PMID 32296183]; PNLIPRP1 (IntAct/BioGRID) [PMID 32296183]; PTPRD (IntAct) [PMID 35914814]; RARG (IntAct/BioGRID) [PMID 28514442, 33961781]; RPRM (IntAct/BioGRID) [PMID 32296183]; RTP2 (IntAct/BioGRID) [PMID 32296183]; SCAMP4 (IntAct/BioGRID) [PMID 32296183]; SCARF1 (IntAct/BioGRID) [PMID 32296183]; SCD (IntAct/BioGRID) [PMID 32296183]; SERTM1 (IntAct/BioGRID) [PMID 32296183]; SHANK1 (IntAct/BioGRID) [PMID 11087996]; SHANK2 (BioGRID) [PMID 10373412, 11087996]; SNTA1 (IntAct/BioGRID) [PMID 10373412, 11087996]; STATH (IntAct/BioGRID) [PMID 32296183]; STRIT1 (IntAct) [PMID 32296183]; SYT3 (IntAct/BioGRID) [PMID 32296183]; THSD7B (IntAct/BioGRID) [PMID 32296183]; TM6SF2 (IntAct/BioGRID) [PMID 32296183]; TMEM107 (IntAct/BioGRID) [PMID 32296183]; TMEM120B (IntAct/BioGRID) [PMID 32296183]; TMEM203 (IntAct/BioGRID) [PMID 32296183]; TMEM208 (IntAct/BioGRID) [PMID 32296183]; TMEM218 (IntAct/BioGRID) [PMID 32296183]; TMPPE (IntAct/BioGRID) [PMID 32296183].
KCNJ6 interacts with TNFRSF10C (IntAct/BioGRID) [PMID 32296183]; TSPO2 (IntAct/BioGRID) [PMID 32296183]; UBIAD1 (IntAct/BioGRID) [PMID 32296183]; UFSP2 (IntAct/BioGRID) [PMID 28514442, 33961781]; UNC50 (IntAct/BioGRID) [PMID 32296183]; UPK1B (IntAct/BioGRID) [PMID 32296183]; VSTM1 (IntAct/BioGRID) [PMID 32296183]; XIAP (BioGRID) [PMID 31011505]; YIPF1 (IntAct/BioGRID) [PMID 32296183]; YIPF6 (IntAct/BioGRID) [PMID 32296183]; ZBTB38 (IntAct) [PMID 35914814]; ZDHHC24 (IntAct/BioGRID) [PMID 32296183].